translation release factor activity, codon nonspecific
Bos taurus, Gene Ontology annotations

A translation release factor that is not specific to particular codons; binds to guanine nucleotides.

Identifier: GO:0016150
Parent terms: is a translation release factor activity
Aspect: molecular function
Evidence codes: IBA biological aspect of ancestor; ISS sequence or structural similarity

Genes annotated directly (1):
- MRPL58 (mitochondrial ribosomal protein L58): enables, ISS; IBA
